# Anophthalmia (MP:0001293)

Organism: Mus musculus
Source: Enrichr library KOMP2 Mouse Phenotypes 2022
Set type: genes associated with a phenotype
Resource: https://www.mousephenotype.org/

Genes (116):
- Abce1 (ATP-binding cassette, sub-family E member 1)
- Ablim3 (actin binding LIM protein family, member 3)
- Acvr2a (activin receptor IIA)
- Aff4 (AF4/FMR2 family, member 4)
- Anapc15 (anaphase promoting complex C subunit 15)
- Ankrd52 (ankyrin repeat domain 52)
- Asb7 (ankyrin repeat and SOCS box-containing 7)
- Atg9b (autophagy related 9B)
- Atp13a1 (ATPase type 13A1)
- Atp8b1 (ATPase, class I, type 8B, member 1)
- Axin2 (axin 2)
- Babam1 (BRISC and BRCA1 A complex member 1)
- Bag5 (BCL2-associated athanogene 5)
- Bambi (BMP and activin membrane-bound inhibitor)
- Bbs1 (Bardet-Biedl syndrome 1)
- Bmi1 (Bmi1 proto-oncogene, polycomb ring finger)
- Btbd7 (BTB domain containing 7)
- C1qtnf12 (C1q and tumor necrosis factor related 12)
- Ccn3 (cellular communication network factor 3)
- Cdk20 (cyclin dependent kinase 20)
- Cep135 (centrosomal protein 135)
- Chd1 (chromodomain helicase DNA binding protein 1)
- Cndp2 (CNDP dipeptidase 2)
- Cpxm1 (carboxypeptidase X, M14 family member 1)
- Dzip1l (DAZ interacting protein 1-like)
- Elavl1 (ELAV like RNA binding protein 1)
- Eloa (elongin A)
- Ercc4 (excision repair cross-complementing rodent repair deficiency, complementation group 4)
- Fam32a (family with sequence similarity 32, member A)
- Fbxw9 (F-box and WD-40 domain protein 9)
- Fmo3 (flavin containing monooxygenase 3)
- Focad (focadhesin)
- Foxd4 (forkhead box D4)
- Foxe3 (forkhead box E3)
- Fuz (fuzzy planar cell polarity protein)
- Gabpa (GA repeat binding protein, alpha)
- Gapvd1 (GTPase activating protein and VPS9 domains 1)
- Garnl3 (GTPase activating RANGAP domain-like 3)
- Ggnbp2 (gametogenetin binding protein 2)
- Gp2 (glycoprotein 2 zymogen granule membrane)
- Gpa33 (glycoprotein A33 transmembrane)
- Grik5 (glutamate receptor, ionotropic, kainate 5 (gamma 2))
- Gsg1l (GSG1-like)
- Hacd3 (3-hydroxyacyl-CoA dehydratase 3)
- Hesx1 (homeobox gene expressed in ES cells)
- Il9r (interleukin 9 receptor)
- Ino80c (INO80 complex subunit C)
- Inpp5e (inositol polyphosphate-5-phosphatase E)
- Inpp5j (inositol polyphosphate 5-phosphatase J)
- Ipo7 (importin 7)
- Itgb6 (integrin beta 6)
- Jun (Jun proto-oncogene, AP-1 transcription factor subunit)
- Kcnt1 (potassium channel, subfamily T, member 1)
- Tbx1 (T-box 1)
- Lrch2 (leucine-rich repeats and calponin homology (CH) domain containing 2)
- Lrrc8a (leucine rich repeat containing 8A VRAC subunit A)
- Luc7l (Luc7-like)
- Mab21l2 (mab-21-like 2)
- Malrd1 (MAM and LDL receptor class A domain containing 1)
- Mapk6 (mitogen-activated protein kinase 6)
- Mcl1 (myeloid cell leukemia sequence 1)
- Mfsd1 (major facilitator superfamily domain containing 1)
- Mgst2 (microsomal glutathione S-transferase 2)
- Mmachc (methylmalonic aciduria cblC type, with homocystinuria)
- Mmp15 (matrix metallopeptidase 15)
- Mogs (mannosyl-oligosaccharide glucosidase)
- Mtf1 (metal response element binding transcription factor 1)
- Mycbp2 (MYC binding protein 2, E3 ubiquitin protein ligase)
- Myct1 (myc target 1)
- Nifk (nucleolar protein interacting with the FHA domain of MKI67)
- Nxn (nucleoredoxin)
- Pax6 (paired box 6)
- Pcnt (pericentrin (kendrin))
- Pdik1l (PDLIM1 interacting kinase 1 like)
- Pgbd1 (piggyBac transposable element derived 1)
- Pgbd5 (piggyBac transposable element derived 5)
- Pitx3 (paired-like homeodomain transcription factor 3)
- Prkab1 (protein kinase, AMP-activated, beta 1 non-catalytic subunit)
- Psph (phosphoserine phosphatase)
- Ptchd3 (patched domain containing 3)
- Pygo2 (pygopus 2)
- Rab34 (RAB34, member RAS oncogene family)
- Rac1 (Rac family small GTPase 1)
- Ranbp17 (RAN binding protein 17)
- Rbm22 (RNA binding motif protein 22)
- Rbm25 (RNA binding motif protein 25)
- Rbm45 (RNA binding motif protein 45)
- Rexo1 (REX1, RNA exonuclease 1)
- Rgl1 (ral guanine nucleotide dissociation stimulator,-like 1)
- Rit1 (Ras-like without CAAX 1)
- Rnf10 (ring finger protein 10)
- Rnf168 (ring finger protein 168)
- S100a1 (S100 calcium binding protein A1)
- Sack1d (scaffolding CK1 anchoring protein D)
- Spp1 (secreted phosphoprotein 1)
- Slc22a3 (solute carrier family 22 (organic cation transporter), member 3)
- Slc25a1 (solute carrier family 25 (mitochondrial carrier, citrate transporter), member 1)
- Slc36a1 (solute carrier family 36 (proton/amino acid symporter), member 1)
- Snx3 (sorting nexin 3)
- Spred1 (sprouty protein with EVH-1 domain 1, related sequence)
- Tbc1d32 (TBC1 domain family, member 32)
- Tcf21 (transcription factor 21)
- Tctn3 (tectonic family member 3)
- Tenm4 (teneurin transmembrane protein 4)
- Tm4sf4 (transmembrane 4 superfamily member 4)
- Tmem209 (transmembrane protein 209)
- Tnfrsf11b (tumor necrosis factor receptor superfamily, member 11b (osteoprotegerin))
- Togaram1 (TOG array regulator of axonemal microtubules 1)
- Ubn2 (ubinuclein 2)
- Uggt1 (UDP-glucose glycoprotein glucosyltransferase 1)
- Unc5cl (unc-5 family C-terminal like)
- Wdr11 (WD repeat domain 11)
- Yipf6 (Yip1 domain family, member 6)
- Yy2 (Yy2 transcription factor)
- Zbtb5 (zinc finger and BTB domain containing 5)
- Zkscan7 (zinc finger with KRAB and SCAN domains 7)
